proton transmembrane transporter activity
Dictyostelium discoideum, Gene Ontology annotations

Enables the transfer of a proton from one side of a membrane to the other.

Identifier: GO:0015078
Synonyms: hydrogen ion transmembrane transporter activity; proton transporter activity
Parent terms: is a monoatomic cation transmembrane transporter activity
Child terms with annotated genes: cytochrome-c oxidase activity (6); quinol-cytochrome-c reductase activity (3); NADH dehydrogenase (ubiquinone) activity (16); P-type proton-exporting transporter activity (1); proton-translocating NAD(P)+ transhydrogenase activity (1); proton channel activity (7); solute:proton symporter activity (2); proton-transporting ATPase activity, rotational mechanism (13); metal cation:proton antiporter activity (7)
Aspect: molecular function
Evidence codes: IEA electronic annotation

Genes annotated directly: enables, IEA (6):
atp9, atp6, DDB_G0274141, DDB_G0268360, vatP, vatC

Further genes annotated to more specific terms (52):
atp1 atp5b atp5C1 atp5D atp5e atp5O CAX1 cox1/2 cox3 cxdA cxgE cxgS cyc1 cytB DDB_G0267582 DDB_G0269046 DDB_G0269220 DDB_G0270104 DDB_G0274331 DDB_G0276801 DDB_G0277971 DDB_G0278609 DDB_G0281877 DDB_G0286639 DDB_G0290253
DDB_G0292830 nad1 nad11 nad2 nad3 nad4 nad4L nad5 nad6 nad7 nad9 ndufs4 ndufs7 ndufs8 ndufv1 ndufv2 nhe1 patB ucr vatA vatB vatD-1 vatD-2 vatE vatF
vatH vatM
